# abnormal deltoid tuberosity morphology

Organism: Mus musculus (genes given as human orthologs)
Source: Harmonizome dataset MPO Gene-Phenotype Associations
Set type: phenotype
Association: gene-phenotype associations from phenotyping studies of knockout mice
Measurement: association by various assays depending on phenotype

any structural anomaly of a rough elevation at the middle of the lateral side of the shaft of the humerus to which the deltoid muscle attaches (Mammalian Phenotype Ontology, MP_0004353)

Genes (19):
HOXD9, SOX9, CACNA1S, AMER1, HOXC8, NSUN2, CPAP, NABP2, OSTM1, RUNX2, TBX15, BLZF1, TGFB2, TGFBR3, BMPER, SCX, DUSP3, PAX1, FOXC1

Link: http://www.informatics.jax.org/searches/Phat.cgi?id=MP:0004353
